microRNA set: COQ4
Species: Homo sapiens
Database: miEAA, miRTarBase mature

microRNAs (1):
- hsa-miR-1908-5p
